TNIP1
Homo sapiens, miEAA, NPInter mature

microRNAs (23):
hsa-miR-1229-3p, hsa-miR-19a-3p, hsa-miR-19b-1-5p, hsa-miR-2355-5p, hsa-miR-30a-3p, hsa-miR-30b-3p, hsa-miR-30c-1-3p, hsa-miR-30d-3p, hsa-miR-30e-3p, hsa-miR-3167, hsa-miR-3199, hsa-miR-320e, hsa-miR-324-3p, hsa-miR-517-5p, hsa-miR-517c-3p, hsa-miR-541-3p, hsa-miR-588, hsa-miR-593-3p, hsa-miR-668-3p, hsa-miR-760, hsa-miR-766-3p, hsa-miR-876-3p, hsa-miR-890
